# C-33-A

Organism: Homo sapiens
Source: Harmonizome dataset COSMIC Cell Line Gene CNV Profiles
Set type: cell line
Association: gene-cell line associations by copy number variation of gene across cell lines
Measurement: copy number variation by microarray

High copy number (1):
LOC388692

Low copy number (5):
- MIR548F2 (microRNA 548f-2)
- CLIC2 (CLIC family member 2)
- ANKS1B (ankyrin repeat and sterile alpha motif domain containing 1B)
- LRRN3 (leucine rich repeat neuronal 3)
- OR51A4 (olfactory receptor family 51 subfamily A member 4)
